# Dehydroepiandrosterone

Organism: Homo sapiens
Source: DSigDB
Evidence: ChEMBL activity

Targets (1):
- CYP3A4 (cytochrome P450 family 3 subfamily A member 4): Potency 15848.9 nM
